# increased femur yield load

Organism: Mus musculus
Source: Mouse Genome Informatics, Mammalian Phenotype annotations of single-gene genotypes

increase in load (N) on the femur at which elastic deformation ends

Genes whose perturbation gives this phenotype (1):
- Rab33b (RAB33B, member RAS oncogene family): Rab33b<em1Rmr>/Rab33b<em1Rmr> PMID:37359363; Rab33b<em1Rmr>/Rab33b<+> PMID:37359363

Identifier: MP:0013625
Parent terms: is a increased bone strength
